GO term: aldose reductase (NADPH) activity
Species: Aspergillus nidulans FGSC A4
Database: Gene Ontology annotations
Description: Catalysis of the reaction: an alditol + NADP+ = an aldose + NADPH + H+.
Identifier: GO:0004032
Synonyms: alditol:NADP+ 1-oxidoreductase activity
Parent terms: is a alcohol dehydrogenase (NADP+) activity
Child terms with annotated genes: D-xylose reductase (NADPH) activity (15)
Aspect: molecular function
Evidence codes: IBA biological aspect of ancestor; IEA electronic annotation

Genes annotated directly (1):
- gcy1 (putative glycerol dehydrogenase Gcy1): enables, IBA; IEA

Genes annotated directly: enables, IBA (16):
akr1, ANIA_01679, ANIA_01890, ANIA_02515, ANIA_02801, ANIA_04114, ANIA_04829, ANIA_05109, ANIA_05986, ANIA_07708, ANIA_07954, ANIA_08036, ANIA_10499, ANIA_11030, gldB, xyrA
